Set: Translocation of ZAP-70 to Immunological synapse
Species: Homo sapiens
Database: Harmonizome dataset Reactome Pathways 2024
Link: https://reactome.org/PathwayBrowser/#/R-HSA-202430
Set type: pathway
Association: protein-pathway associations from curated pathways
Measurement: association by literature curation

Genes (20):
- HLA-DQA2 (major histocompatibility complex, class II, DQ alpha 2)
- ZAP70 (zeta chain of T cell receptor associated protein kinase 70)
- CD4 (CD4 molecule)
- HLA-DRB1 (major histocompatibility complex, class II, DR beta 1)
- CD247 (CD247 molecule)
- HLA-DPB1 (major histocompatibility complex, class II, DP beta 1)
- CD3D (CD3 delta subunit of T-cell receptor complex)
- HLA-DPA1 (major histocompatibility complex, class II, DP alpha 1)
- HLA-DRA (major histocompatibility complex, class II, DR alpha)
- HLA-DQB1 (major histocompatibility complex, class II, DQ beta 1)
- CD3E (CD3 epsilon subunit of T-cell receptor complex)
- CD3G (CD3 gamma subunit of T-cell receptor complex)
- HLA-DQA1 (major histocompatibility complex, class II, DQ alpha 1)
- LCK (LCK proto-oncogene, Src family tyrosine kinase)
- HLA-DQB2 (major histocompatibility complex, class II, DQ beta 2)
- HLA-DRB4 (major histocompatibility complex, class II, DR beta 4)
- NCOR2 (nuclear receptor corepressor 2)
- HLA-DRB5 (major histocompatibility complex, class II, DR beta 5)
- PTPN22 (protein tyrosine phosphatase non-receptor type 22)
- HLA-DRB3 (major histocompatibility complex, class II, DR beta 3)
